microRNA set: cellular response to chemokine (GO:1990869)
Species: Mus musculus
Database: miEAA, GO Annotations indirect mature

microRNAs (63):
mmu-miR-124-3p, mmu-miR-23b-3p, mmu-miR-290a-5p, mmu-miR-541-5p, mmu-miR-3079-5p, mmu-miR-126a-5p, mmu-miR-10a-5p, mmu-miR-1933-3p, mmu-miR-298-5p, mmu-miR-223-3p, mmu-miR-140-5p, mmu-miR-329-3p, mmu-miR-425-5p, mmu-miR-494-3p, mmu-miR-340-5p, mmu-miR-706, mmu-miR-31-5p, mmu-miR-511-5p, mmu-miR-133a-3p, mmu-miR-1894-3p, mmu-miR-19b-3p, mmu-miR-324-3p, mmu-miR-466i-3p, mmu-miR-27b-3p, mmu-miR-297c-5p,
mmu-miR-10b-5p, mmu-miR-34b-5p, mmu-miR-101a-3p, mmu-miR-136-5p, mmu-miR-5119, mmu-miR-26a-5p, mmu-miR-3968, mmu-miR-675-3p, mmu-miR-7b-5p, mmu-miR-709, mmu-miR-297b-5p, mmu-miR-362-5p, mmu-miR-23a-3p, mmu-miR-292a-5p, mmu-miR-155-5p, mmu-miR-339-5p, mmu-miR-27a-5p, mmu-miR-362-3p, mmu-miR-664-3p, mmu-miR-149-5p, mmu-miR-434-3p, mmu-miR-466o-3p, mmu-miR-24-3p, mmu-miR-466f-3p, mmu-miR-568,
mmu-let-7b-5p, mmu-miR-466m-3p, mmu-miR-3097-3p, mmu-miR-703, mmu-miR-301b-3p, mmu-miR-210-3p, mmu-miR-15a-5p, mmu-miR-9-5p, mmu-miR-875-3p, mmu-miR-297a-5p, mmu-miR-17-5p, mmu-miR-532-5p, mmu-miR-717
